Organism: Homo sapiens
Source: Gene Ontology annotations
Aspect: biological process
Evidence codes: IEA electronic annotation; ISS sequence or structural similarity

Genes annotated directly (2):
- CNTNAP1 (contactin associated protein 1): involved in, ISS (occurs in sciatic nerve); IEA
- SCN1B (sodium voltage-gated channel beta subunit 1): involved in, ISS

GO term: neuronal action potential propagation
The propagation of an action potential along an axon, away from the soma.
Identifier: GO:0019227
Parent terms: is a nervous system process; is a action potential propagation; part of transmission of nerve impulse
